microRNA set: syncytium formation (GO:0006949)
Species: Mus musculus
Database: miEAA, GO Annotations indirect mature

microRNAs (8):
mmu-miR-122-5p mmu-miR-3473c mmu-miR-292a-5p mmu-miR-216b-5p mmu-miR-343 mmu-miR-216a-5p mmu-miR-290a-5p mmu-miR-320-3p
